Set: LAMP5+ PVRL2+ Layer 1 GABAergic Neuron CL0000617
Species: Homo sapiens
Database: Enrichr library Azimuth Cell Types 2021
Set type: marker genes of a cell type
Resource: https://azimuth.hubmapconsortium.org/

Genes (10):
TMEM132D, LAMP5, RELN, UNC13C, PCDH9, KIT, MYH11, NECTIN2, NDNF, CLSTN2
